H3K4me1_Penis Foreskin Keratinocyte Primary Cells
Homo sapiens, Harmonizome dataset Roadmap Epigenomics Histone Modification Site Profiles

Set type: histone modification site profile
Association: gene-histone modification site profile associations by modification of histone near gene in cell or tissue
Measurement: histone DNA-binding by ChIP-seq

Genes (2168):
AADACL3, AAMDC, AASDH, ABCA1, ABCB10, ABCB4, ABCC10, ABCC13, ABCC5, ABCC6, ABCC6P1, ABCC8, ABCG4, ABHD1, ABHD10, ABHD12B, ABHD18, ABHD2, ABHD5, ABHD6, ABI2, ABL2, ABRACL, ABRAXAS1, ABRAXAS2,
ABTB2, ACAA2, ACADL, ACADSB, ACAN, ACCS, ACIN1, ACO1, ACOT12, ACOT13, ACOT4, ACOT9, ACOXL, ACP4, ACP6, ACSL1, ACSS3, ACTN2, ACVR1C, ADAM12, ADAM23, ADAM30, ADAM32, ADAM9, ADAMTS12,
ADAMTS18, ADAMTS19, ADAMTS20, ADAMTS3, ADAMTS7, ADAMTSL3, ADARB2, ADCY5, ADCY8, ADCY9, ADD1, ADGB, ADGRA3, ADGRF2P, ADGRG2, ADGRG6, ADGRL4, ADGRV1, ADI1, ADIPOR2, ADO, ADRA1A, ADRA1B, ADRB1, ADRB2,
AEBP2, AFAP1, AFF2, AFG1L, AFTPH, AGBL2, AGBL3, AGBL4, AGK, AGL, AGO1, AGO3, AGO4, AGPAT5, AGPS, AGTR1, AIG1, AIPL1, AJUBA, AK3, AK4, AK9, AKAIN1, AKAP1, AKAP11,
AKAP13, AKAP7, AKR1B10, AKR1E2, ALDH18A1, ALDH1A2, ALDH1L1, ALDH1L2, ALDH5A1, ALDOA, ALG14, ALG1L1P, ALG2, ALG6, ALMS1, ALOX15P1, ALPK2, ALS2, ALX4, AMD1, AMER1, AMFR, AMIGO2, AMIGO3, AMOTL1,
AMPH, AMT, AMZ2, AMZ2P1, ANAPC15, ANAPC16, ANAPC4, ANGEL1, ANGEL2, ANK1, ANK2, ANK3, ANKHD1, ANKHD1-EIF4EBP3, ANKIB1, ANKRD10, ANKRD18B, ANKRD18DP, ANKRD20A11P, ANKRD26P1, ANKRD27, ANKRD28, ANKRD31, ANKRD33B, ANKRD34C,
ANKRD36, ANKRD36B, ANKRD37, ANKRD40CL, ANKRD42, ANKRD44, ANKRD45, ANKRD50, ANKRD53, ANKRD6, ANKS1B, ANKZF1, ANLN, ANO3, ANO4, ANO5, ANXA2P2, ANXA3, ANXA4, ANXA6, AOPEP, AP1AR, AP1B1P1, AP3B1, AP3M2,
AP5M1, APBB1, APBB1IP, APBB2, APBB3, APC, APCDD1, APH1A, APIP, APOB, APOBEC3B, APP, APPL1, APPL2, AQP10, AQP11, AQP12A, ARCN1, ARF4, ARFGEF3, ARFIP1, ARHGAP10, ARHGAP17, ARHGAP22, ARHGAP24,
ARHGAP26, ARHGAP36, ARHGAP5, ARHGAP5-AS1, ARHGAP6, ARHGEF28, ARHGEF3, ARHGEF37, ARHGEF38, ARHGEF4, ARHGEF7, ARHGEF9, ARIH1, ARL10, ARL3, ARL4C, ARL6IP1, ARMC10, ARMCX4, ARMH3, ARMH4, ARNT2, ARPC4, ARPC4-TTLL3, ARPC5,
ARPIN, ARPIN-AP3S2, ARRDC4, ART3, ART5, ARX, ASAP2, ASB8, ASCC3, ASCL1, ASIC1, ASIC2, ASIC3, ASL, ASNS, ASNSD1, ASPH, ASTE1, ASXL2, ASXL3, ATF7IP2, ATG12, ATG5, ATIC, ATL1,
ATL2, ATOH1, ATP10A, ATP10D, ATP11A, ATP11B, ATP1A1, ATP5F1B, ATP5F1C, ATP5F1E, ATP5MC2, ATP5MC3, ATP5PB, ATP5PD, ATP6V0A1, ATP6V0A2, ATP6V0D1, ATP6V0E2, ATP6V1B2, ATP6V1D, ATP6V1G2, ATP7B, ATP8A1, ATP8A2, ATP8B5P,
ATP9B, ATPAF1, ATPAF2, ATRNL1, ATXN1, ATXN10, ATXN2, ATXN7L2, AUH, AVP, AXDND1, B3GLCT, B3GNT4, B4GALT1, BAALC, BABAM2, BACE1, BACE2, BAG1, BAG2, BAG3, BAMBI, BANF1, BANF2, BANP,
BATF3, BAX, BBOF1, BBS10, BBS2, BBS5, BCAP29, BCL2L10, BCL2L11, BCL7B, BCL9, BCORP1, BCR, BCRP2, BEAN1, BEND6, BEST1, BEX1, BHMT, BHMT2, BICC1, BICD2, BICDL1, BLMH, BLOC1S5,
BLOC1S5-TXNDC5, BLVRB, BMAL1, BMP3, BMP7, BMPER, BMPR1B, BMS1, BNIP1, BOLL, BORA, BORCS7, BORCS7-ASMT, BRCA2, BRINP2, BRPF3, BSN, BSN-DT, BSPRY, BST1, BTBD1, BTBD3, BTBD9, BTC, BTF3,
BTG2, BTG3, BTG4, BTN1A1, BUB1B, BZW1, C10orf53, C11orf71, C12orf71, C12orf75, C14orf119, C14orf132, C14orf39, C15orf40, C16orf46, C16orf54, C17orf100, C18orf32, C19orf48P, C1orf21, C1orf216, C1orf53, C1orf87, C1QTNF2, C1QTNF4,
C1RL, C2CD4B, C2CD5, C2orf15, C2orf42, C3orf38, C3orf70, C3orf80, C5orf15, C5orf24, C6orf141, C7orf25, C7orf57, C8orf33, C8orf48, C9orf43, C9orf78, CA2, CA3, CA4, CA5B, CA8, CABCOCO1, CABP1, CABYR,
CACHD1, CACNA1C, CACNA1D, CACNA1E, CACNA2D1, CACNA2D3, CACUL1, CADM1, CADM2, CADPS2, CAGE1, CALB1, CALB2, CALCB, CALCR, CALM1, CAMK2D, CAMK4, CAMP, CAMSAP2, CAMSAP3, CAND1, CAP1, CAP2, CAPRIN2,
CAPS, CARTPT, CASC15, CASC2, CASD1, CATSPERE, CATSPERT, CAV2, CBFB, CBLB, CBLL1, CBLN1, CBLN3, CBLN4, CBX8, CCBE1, CCDC122, CCDC138, CCDC14, CCDC144A, CCDC144NL, CCDC15, CCDC150, CCDC152, CCDC157,
CCDC160, CCDC169, CCDC169-SOHLH2, CCDC17, CCDC170, CCDC171, CCDC174, CCDC175, CCDC178, CCDC18, CCDC180, CCDC181, CCDC190, CCDC197, CCDC3, CCDC34, CCDC39, CCDC50, CCDC68, CCDC7, CCDC83, CCKBR, CCL2, CCN3, CCNG2,
CCNJ, CCNL2, CCNO, CCNT2, CCSAP, CCT2, CCT3, CD109, CD24, CD302, CD40, CD44, CD47, CD74, CD8A, CD99, CDC20B, CDC27, CDC7, CDCP1, CDH11, CDH18, CDH23, CDK13, CDK20,
CDKN1B, CDKN2A-AS1, CDKN2AIP, CDNF, CDON, CDR2, CDRT15P3, CEBPD, CECR7, CELF6, CENATAC, CENPH, CENPI, CENPU, CEP112, CEP126, CEP135, CEP152, CEP20, CEP295, CEP41, CEP68, CEP83, CEP89, CERKL,
CERS6, CERT1, CES1P1, CFAP161, CFAP20, CFAP221, CFAP263, CFAP276, CFAP300, CFAP43, CFAP46, CFAP47, CFAP58, CFAP61, CFAP65, CFAP69, CFAP91, CFAP95, CFL2, CFLAR, CFTR, CH25H, CHADL, CHAMP1, CHCHD6,
CHD6, CHEK1, CHGB, CHKA, CHLSN, CHMP5, CHMP6, CHN1, CHRDL1, CHRDL2, CHRNA7, CHRNA9, CHRND, CHST4, CHST5, CHST9, CHSY1, CHSY3, CHUK, CIART, CIB3, CIBAR1, CIBAR1-DT, CILK1, CIMIP6,
CITED1, CITED2, CLASP2, CLCC1, CLCN3, CLCN4, CLDN1, CLDN23, CLDN3, CLEC9A, CLHC1, CLIC6, CLIP4, CLK1, CLMN, CLN5, CLPTM1L, CLSPN, CLSTN2, CLSTN3, CLUHP3, CLUL1, CLVS1, CLVS2, CLXN,
CMBL, CMPK2, CMTM1, CMTM2, CMTM8, CMYA5, CNDP2, CNIH3, CNKSR2, CNKSR3, CNNM2, CNOT6L, CNTN4, CNTN5, CNTNAP2, CNTNAP3B, CNTNAP5, COA3, COBLL1, COCH, COG1, COG2, COG3, COL11A1, COL15A1,
COL1A2, COL21A1, COL22A1, COL25A1, COL27A1, COL4A3, COL4A4, COL6A2, COL8A1, COLEC12, COLGALT2, COMMD2, COMMD9, COPB2, COPG2, COPRS, COPS4, COQ3, COQ8A, CORO2B, CORT, COX5B, COX6A1, COX8C, CPAP,
CPE, CPEB2, CPED1, CPLX2, CPNE1, CPNE3, CPNE8, CPNE9, CPOX, CPQ, CPSF2, CPSF4L, CR1, CR1L, CR2, CRACDL, CRBN, CRIP3, CRISP2, CRISPLD1, CRLF3, CRLS1, CROT, CRTAC1, CRTAP,
CRY1, CRYGC, CRYL1, CSF2, CSPP1, CSRNP2, CSRP2, CST9, CT62, CTDSPL2, CTHRC1, CTIF, CTNNA1, CTNNAL1, CTNNB1, CTNND2, CTSC, CTSH, CTSL, CTSO, CTSZ, CTXN2, CUEDC1, CUL1, CWH43,
CX3CL1, CXCL1, CXCL5, CXCL6, CXCR4, CXXC4, CYP1B1, CYP27A1, CYP2J2, CYP2U1, CYP4F11, CYP4F12, CYP4F24P, CYP4F3, CYP4V2, CYP4X1, CYP7B1, CYRIA, CYRIB, CYSTM1, CYTH3, CYYR1, DAAM2, DAB1, DACH2,
DACT3, DAO, DAPK1, DAPK2, DAPL1, DARS1, DBF4, DBX2, DCAF10, DCAF12L2, DCAF17, DCAF6, DCAF7, DCAF8, DCBLD1, DCHS1, DCK, DCP1B, DCTD, DCTN1, DCTN5, DCUN1D1, DCUN1D2, DDI2, DDIT4,
DDIT4L, DDX10, DDX11, DDX17, DDX27, DDX47, DDX55, DDX6, DECR1, DENND1A, DENND4A, DENND5B, DENND6A, DENND6B, DEPTOR, DERL1, DEUP1, DFFB, DGKG, DGKH, DGKI, DGKK, DHCR7, DHFR2, DHRS4L1,
DHRS4L2, DHTKD1, DHX33, DHX35, DHX40, DIO3OS, DIPK1C, DIRAS2, DIRAS3, DIRC3, DIS3L2, DISC1, DKK1, DKK4, DLD, DLEU7, DLG5, DLGAP1, DLL3, DLX2, DMAC2, DMAP1, DMC1, DMGDH, DMXL2,
DNA2, DNAAF1, DNAAF3, DNAH11, DNAH7, DNAH8, DNAH9, DNAJA4, DNAJB14, DNAJB9, DNAJC1, DNAJC14, DNAJC17, DNAJC18, DNAJC25, DNAJC25-GNG10, DNAJC30, DNAJC5B, DNAL1, DNASE1L1, DNER, DNM1P46, DNM3, DNMBP, DNTTIP2,
DOCK1, DOCK11, DOCK2, DOCK3, DOCK5, DOCK8, DOK5, DPF2, DPH6, DPP6, DPPA5, DPY19L2, DPY19L2P2, DPY19L2P4, DPYD, DPYS, DPYSL2, DPYSL3, DPYSL5, DR1, DRC1, DRC11, DRC9, DRD5, DSC1,
DSCC1, DSEL, DSG2, DSN1, DTNB, DTX3, DTX3L, DUOXA1, DUS2, DUSP10, DUSP18, DUSP9, DYDC2, DYNC1I1, DYNC1LI1, DYNLRB1, DYRK1B, DYRK2, DYRK3, DZIP1, E2F7, EARS2, EBAG9, EBPL, ECE2,
ECEL1P2, ECI2, ECPAS, ECT2L, EDA, EDEM2, EDEM3, EDRF1, EEA1, EEF1DP3, EEF1G, EEIG2, EFCAB10, EFCAB14, EFCAB6, EFHD1, EFL1, EFR3B, EGFEM1P, EGLN3, EGOT, EHD4, EIF1AD, EIF1AX, EIF2AK1,
EIF2AK4, EIF2S1, EIF2S2, EIF3M, EIF4A1, EIF4EBP3, EIF5, EIF5A2, ELAPOR1, ELAPOR2, ELAVL4, ELL3, ELMO2, ELMOD1, ELOVL2, ELOVL4, EME1, EMILIN2, EML5, EMX1, ENC1, ENO4, ENOPH1, ENOX1, ENPP1,
ENPP4, ENTPD3, ENTPD3-AS1, ENTPD5, ENTPD7, ENTPD8, ENTREP2, EOMES, EPB41, EPB41L2, EPB41L3, EPB41L4A, EPC2, EPCAM, EPHA1, EPHA10, EPHA3, EPHA4, EPHA5, EPHA6, EPHX2, EPOP, EPS15L1, EPS8, ERAP1,
ERC1, ERC2-IT1, ERCC3, ERCC4, EREG, ERGIC3, ERI2, ERICH3, ERICH6, ERICH6B, ERLIN1, ERMARD, ERP29, ERRFI1, ERVFRD-1, ESCO1, ESM1, ESYT2, ETAA1, ETFA, ETNPPL, ETS2, ETV2, ETV5, EXD1,
EXO1, EXO5, EXOC5, EXOC7, EXOC8, EXOG, EXT2, EZR, F13A1, F5, FA2H, FAAP24, FABP5, FADD, FADS2, FAHD2B, FAIM, FAM110B, FAM110C, FAM111B, FAM114A1, FAM120A2P, FAM120C, FAM13C, FAM149A,
FAM153CP, FAM171B, FAM174A, FAM184B, FAM201A, FAM20A, FAM217A, FAM217B, FAM218A, FAM234B, FAM241A, FAM27B, FAM3B, FAM47E, FAM47E-STBD1, FAM66C, FAM76B, FAM81A, FAM86B1, FAM86DP, FAM86EP, FAM91A1, FAN1, FANCE, FANK1,
FAR1, FARS2, FAS, FAT4, FAXC, FBF1, FBH1, FBLL1, FBN1, FBN2, FBXL14, FBXL17, FBXL21P, FBXL5, FBXO10, FBXO15, FBXO27, FBXO30, FBXO34, FBXO41, FBXO42, FBXO7, FBXW11, FBXW4, FCHO2,
FCRLB, FDX1, FECH, FERMT2, FEZ1, FFAR1, FFAR2, FFAR4, FGD6, FGF11, FGF14-IT1, FGF20, FGF23, FGF4, FHAD1, FHIP1A, FHIP1B, FHIP2A, FIG4, FIGLA, FIGNL1, FILIP1L, FITM2, FLJ37035, FLT1,
FLT3, FLVCR1, FLVCR2, FLYWCH2, FMN1, FNBP1, FNBP1L, FNDC1, FNIP2, FNTB, FOCAD, FOLH1, FOS, FOXA1, FOXG1, FOXI3, FOXJ2, FOXL2, FOXN2, FOXO1, FOXP4, FOXQ1, FOXRED1, FOXRED2, FRAT1,
FRG1, FRG1BP, FRMD3, FRMD4B, FRMPD4, FRRS1, FRRS1L, FRS2, FRY, FRZB, FSIP1, FSIP2, FSTL1, FSTL5, FTCDNL1, FTH1, FTHL17, FTMT, FTO, FUBP3, FUCA2, FUT9, FYB2, FZD3, FZD4,
FZD5, FZD7, FZD8, G0S2, G2E3, GAB1, GAB3, GAB4, GABARAPL2, GABRA2, GABRA3, GABRB2, GADL1, GAK, GALNT11, GALNT12, GALNT14, GALNT3, GALNT4, GALNTL6, GAPVD1, GARIN1B, GARRE1, GAS1, GAS2,
GAS2L3, GAS7, GATA6, GATAD1, GBX1, GCA, GCH1, GCLC, GCLM, GCN1, GCOM1, GDF5, GEMIN4, GEMIN5, GFAP, GFOD1, GFPT1, GFRA2, GFRA3, GGACT, GGH, GGT6, GID4, GINM1, GINS3,
GINS4, GIPC2, GIT2, GJA3, GJB6, GJC3, GJD2, GK, GK5, GKAP1, GLB1L2, GLE1, GLG1, GLIPR1L1, GLIPR2, GLIS3-AS1, GLO1, GLOD5, GLRA3, GLRB, GLS, GLT1D1, GLT8D2, GLUD2, GML,
GMPR, GNA13, GNAI1, GNAL, GNAQ, GNB4, GNG11, GNG12, GNG2, GNG7, GNL3, GNPNAT1, GNRH2, GNS, GOLGA3, GOLIM4, GOLPH3, GOLT1A, GOT2, GPATCH11, GPATCH4, GPBP1, GPCPD1, GPKOW, GPM6B,
GPN3, GPR108, GPR139, GPR143, GPR157, GPR158, GPR161, GPR173, GPR25, GPR27, GPR37, GPR39, GPR4, GPR50, GPR6, GPR63, GPR75, GPR75-ASB3, GPR78, GPRASP1, GPRC5B, GPRIN3, GPX7, GRAMD1B, GRAMD1C,
GRB14, GREM1, GRHL3, GRIA4, GRK3, GRM8, GRPEL2, GSDMA, GSTA4, GSTM4, GTF2A1, GTF2E2, GTF2H2C, GTF2H2C_2, GTF2H5, GTF3C3, GTF3C5, GTPBP4, GUCY1A2, GUSBP5, GXYLT1, H2AC15, H2AC20, H2AC6, H2AC7,
H2BC10, H2BC15, H2BC4, H2BC7, H3-3A, H3C4, H3P6, HACD4, HACE1, HAND1, HAP1, HBS1L, HCAR1, HCFC2, HCG11, HCG25, HCK, HCN1, HDAC1, HDAC2, HDAC6, HDAC9, HDHD3, HDHD5-AS1, HEATR1,
HEATR5B, HECA, HECTD1, HECTD2, HELB, HELT, HENMT1, HERC6, HEXA-AS1, HEXB, HEYL, HGSNAT, HHATL, HHIP, HIC1, HIGD1A, HINFP, HINT1, HINT2, HIVEP3, HJURP, HKDC1, HLF, HLX, HMBS,
HMCN1, HMGA1, HMGB1, HMGCLL1, HMGCS2, HMGN1, HMGXB3, HMGXB4, HNF4A, HNRNPH1, HNRNPH3, HNRNPLL, HNRNPM, HOATZ, HOMEZ, HOOK1, HOXA13, HOXD13, HOXD8, HPGD, HRH2, HS3ST2, HS3ST3A1, HS3ST4, HS6ST3,
HSD17B3, HSD17B7, HSDL1, HSDL2, HSF5, HSP90B1, HSPA14, HSPA2, HSPB1, HSPB2, HSPB2-C11orf52, HSPBAP1, HSPBP1, HSPD1, HSPE1, HSPE1-MOB4, HTR1B, HTR1E, HTR2A, HTR5A, HTR7, HUNK, HYAL2, HYAL4, HYDIN,
HYKK, IAH1, IBTK, ICA1L, ICAM1, ICE2, ICOSLG, IDH1, IDH3B, IDNK, IFNAR1, IFNGR1, IFRD1, IFT122, IFT20, IGF2BP1, IGFBP6, IGFL4, IGSF11, IGSF3, IKZF3, IKZF5, IL10RA, IL12A, IL15,
IL18, IL1B, IL1RAP, IL1RAPL2, IL6, IL6R, ILDR1, IMMP2L, INGX, INMT, INMT-MINDY4, INPP1, INPP4B, INPP5A, INPP5F, INSIG1, INSR, INSYN1, INSYN2A, INTS10, INTS3, INTS4P1, INTS8, INVS, IPO7,
IPO8, IPO9, IPPK, IQGAP2, IQGAP3, IQSEC3, IQUB, IRAG1-AS1, IRAK3, IRF8, IRS4, IRX3, IRX6, ISCA2, ISM1, ISOC1, IST1, ITGA1, ITGA2, ITGA6, ITGA8, ITGAM, ITGAV, ITGB1, ITGB3,
ITGB8, ITIH5, ITM2A, ITPR1, JAG1, JAK1, JAK2, JAM3, JKAMP, JMJD8, JPH1, JUN, KANSL3, KATNAL1, KATNBL1, KAZN, KBTBD2, KCNA4, KCNAB1, KCNB2, KCND1, KCNE3, KCNE5, KCNG3, KCNH1,
KCNH7, KCNIP2, KCNIP4, KCNJ10, KCNJ2, KCNJ3, KCNJ6, KCNK10, KCNK13, KCNK3, KCNK5, KCNK6, KCNMA1, KCNMB4, KCNN2, KCNN3, KCNQ1DN, KCNQ1OT1, KCNQ3, KCNQ5, KCNS1, KCNS3, KCTD2, KCTD20, KCTD3,
KCTD6, KCTD7, KDELR2, KDM1B, KDM2B, KDR, KDSR, KHDRBS1, KHDRBS2, KHNYN, KIAA0040, KIAA0319, KIAA1217, KIAA1328, KIAA1549, KIAA1958, KIF13B, KIF19, KIF21A, KIF26B, KIF2A, KIF3B, KIF5A, KIF5B, KIF6,
KIF9, KIN, KITLG, KL, KLC1, KLF11, KLF14, KLF3, KLHDC8A, KLHL18, KLHL23, KLHL29, KLHL3, KLHL32, KLHL7, KLK13, KLK4, KLK5, KNCN, KPLCE, KPNA1, KPNA4, KPNA5, KPNA7, KRABD1,
KRABD4, KRCC1, KRIT1, KRT18, KRT23, KRT24, KRT27, KRT33A, KRT33B, KRT34, KRT72, KRT9, KRTAP1-1, KRTAP10-3, KRTAP10-6, KRTAP19-1, KRTAP2-4, KRTAP3-1, KRTAP4-11, KRTAP4-2, KRTAP4-4, KRTAP4-5, KRTAP4-7, KRTAP9-1, KSR1,
KYAT3, L3MBTL4, LACC1, LACTB2, LAMA1, LAMA2, LAMC1, LAMC2, LAMP3, LAMTOR5, LANCL3, LATS1, LBH, LCE1B, LCE3D, LCE3E, LCLAT1, LDAH, LDHA, LDHAL6B, LEKR1, LEMD2, LEP, LEPR, LEPROT,
LEPROTL1, LETM2, LGALS8, LGALS9, LGALSL, LGI2, LGR5, LHCGR, LHFPL2, LHFPL3, LHX1, LIFR, LIMA1, LIMCH1, LIN54, LIN9, LINC00114, LINC00160, LINC00466, LINC00482, LINC00485, LINC01465, LINC02716, LINC02901, LINC02913,
LIPA, LMAN1, LMAN2L, LMF1, LMLN, LNPEP, LNPK, LOC100128361, LOC100129361, LOC100129620, LOC100130691, LOC100131347, LOC100131564, LOC100132352, LOC100190940, LOC100192426, LOC100272217, LOC100288846, LOC100288974, LOC100289230, LOC100505478, LOC100506023, LOC100506083, LOC100507156, LOC100507557,
LOC100507564, LOC100507634, LOC113230, LOC148413, LOC151174, LOC200726, LOC220729, LOC255654, LOC283299, LOC283683, LOC285626, LOC286189, LOC286190, LOC339166, LOC339529, LOC339874, LOC374443, LOC375196, LOC389705, LOC392232, LOC400794, LOC440173, LOC440300, LOC440461, LOC440896,
LOC441242, LOC494141, LOC643542, LOC644145, LOC644554, LOC645513, LOC648987, LOC653653, LOC727710, LOC728323, LOC728392, LOC728730, LOC728739, LOC728752, LOC728819, LOC729506, LOC730101, LOC81691, LOH12CR2, LONP2, LONRF3, LOXL2, LPAR1, LPCAT3, LPIN2,
LRCH1, LRIG1, LRIG3, LRP12, LRRC1, LRRC4, LRRC4C, LRRC61, LRRC71, LRRC75B, LRRC8C, LRRC8C-DT, LRRC8D, LRRK1, LRRK2, LRRN4, LRRTM3, LSM11, LSM14A, LUZP2, LVRN, LXN, LYN, LYPLAL1, LYSMD2,
LYST, LZTFL1, MAB21L3, MACROD2, MACROH2A1, MAGEE2, MAGI2, MAGOH, MAK16, MAL, MAL2, MALT1, MAML1, MAN1A2, MAN1C1, MANBAL, MAP2K5, MAP2K6, MAP3K15, MAP3K20-AS1, MAP3K8, MAP4, MAP4K3, MAP4K4, MAP4K5,
MAP6, MAP7D2, MAPK10, MAPK3, MAPK4, MAPK6, MAPKBP1, MARCHF10, MARCHF11, MARCHF3, MARCHF7, MARCHF8, MARCHF9, MASP1, MAT2A, MATN3, MATN4, MAU2, MBD4, MBLAC2, MBTD1, MCCC2, MCF2L, MCM2, MCM4,
MCM5, MCMBP, MCMDC2, MCTP1, MDGA2, ME1, MED23, MED28, MED30, MED31, MEG3, MEGF10, MEGF9, MEIOC, MEIS2, MEIS3P1, MEOX2, MET, METAP1D, METTL13, METTL21A, METTL9, MEX3B, MFAP1, MFAP3L,
MFN1, MFSD1, MFSD2B, MFSD6, MFSD6L, MGARP, MGAT2, MGAT4A, MGAT5B, MGLL, MGST2, MIA3, MICU3, MIER1, MINAR1, MIR100HG, MIR1207, MIR1258, MIR1293, MIR148A, MIR1539, MIR155HG, MIR187, MIR1914, MIR2110,
MIR2116, MIR2277, MIR26A1, MIR3143, MIR31HG, MIR320A, MIR330, MIR34B, MIR3652, MIR3658, MIR3665, MIR3687-1, MIR3917, MIR3928, MIR3944, MIR4256, MIR4261, MIR4277, MIR4290, MIR4435-1, MIR4435-2, MIR4440, MIR4449, MIR4469, MIR4470,
MIR4515, MIR4634, MIR4649, MIR4651, MIR4683, MIR4692, MIR4738, MIR4739, MIR4741, MIR4767, MIR4785, MIR4787, MIR483, MIR564, MIR572, MIR574, MIR760, MIR769, MIS12, MIS18A, MISO1, MKI67, MLH3, MLYCD, MME,
MMP16, MMP24, MMP7, MND1, MOB1B, MOCOS, MOCS1, MOGAT1, MORC2-AS1, MOXD1, MPC1, MPHOSPH6, MPP1, MPV17, MPV17L, MPV17L2, MRAP2, MRAS, MRFAP1, MRGBP, MRPL11, MRPL19, MRPL27, MRPL28, MRPL45,
MRPL45P2, MRPL53, MRPS17, MRPS31, MRPS6, MRPS9, MRS2, MRTFB, MSGN1, MSH2, MSRB3, MST1P2, MSX2P1, MT1M, MTA3, MTARC1, MTCH2, MTF2, MTFMT, MTHFD2, MTHFS, MTMR10, MTMR7, MTNR1A, MTNR1B,
MUL1, MUSTN1, MUTYH, MVB12B, MX1, MXD1, MXRA5, MYBL1, MYC, MYCBPAP, MYCNOS, MYEF2, MYLIP, MYLK, MYO10, MYO1B, MYO1D, MYO3A, MYO5C, MYO9A, MYO9B, MYOM2, MYRIP, MYSM1, MYZAP,
MZT1, N4BP2, N4BP3, NAALAD2, NAB1, NACA4P, NADK2, NAE1, NAF1, NAGS, NALCN, NALF1, NANP, NANS, NAP1L1, NAP1L5, NAPEPLD, NASP, NAT16, NAXD, NBEA, NCAPD3, NCBP2, NCF2, NCK1,
NCKAP1, NCOA3, NCOA4, NDFIP1, NDFIP2, NDUFA10, NDUFB1, NDUFV3, NEBL, NECAB1, NEFL, NEIL3, NEK11, NEK2, NEK3, NEK5, NEK7, NEMF, NENF, NETO2, NEUROG1, NF1, NFATC2, NFKB1, NFU1,
NFYA, NFYB, NHEJ1, NHLRC3, NHSL2, NIBAN1, NIM1K, NIPAL2, NIPSNAP2, NIPSNAP3B, NIT1, NIT2, NKAIN2, NKAIN3, NKAPL, NLK, NLRP1, NLRP14, NMBR, NME9, NMT2, NMU, NMUR2, NNMT, NOA1,
NOD1, NOG, NOL3, NOL4, NOM1, NOP9, NOPCHAP1, NOVA1, NOX5, NPC2, NPFFR1, NPFFR2, NPHP3-AS1, NPHS2, NPM2, NPPB, NPR2, NPTX1, NPTX2, NPY, NPY2R, NPY5R, NQO2, NR6A1, NRG1,
NRG3, NRIP3, NRK, NRP2, NRROS, NRSN1, NRXN1, NRXN2, NSD1, NSMCE1, NSUN2, NSUN3, NSUN4, NSUN7, NT5C2, NT5DC1, NT5M, NTN1, NUCLEOLIN, NUDT10, NUDT16, NUDT16L2P, NUDT2, NUDT21, NUDT7,
NUDT9, NUMB, NUP210, NUP214, NUP54, NUP58, NUPR1, NXN, NXPE3, NXPH2, NXT1, OAT, OBSL1, OCIAD2, ODAD2, OLFM3, OLFML2B, OLMALINC, OPCML, OPHN1, OPN3, OPRK1, OPRM1, OPTN, ORMDL1,
OSBPL3, OSBPL8, OSGIN2, OSMR, OTP, OTUD3, OTULINL, OXA1L, OXGR1, OXSR1, P2RX7, P4HA1, PA2G4, PABIR3, PATJ, PHF24, PIMREG, PJVK, PLAAT1, PLPPR1, PLPPR4, PLPPR5, POGLUT3, POPDC1, POPDC1-AS1,
POU2AF3, PPP3CA-DT, PRDM10-DT, PUDP, QTMAN, RACK1, RIPOR2, RNF32-DT, RTL8A, RUBCNL, S1PR3, SAXO6, SELENOI, SHLD1, SHTN1, SIRAL1, SLC60A1, SLF2, SPMIP4, SPMIP5, STN1, STYXL2, TAFA4, TASOR2, TEKTL1,
TENT5A, TENT5C, TESMIN, TEX55, TEX56P, TMEM121B, TMEM131L, TMEM266, TMEM268, TMT1B, TRMO, UTP25, VPS26C, WASHC2A, WASHC2C, WHRN, ZNF22-AS1, ZNF473CR
